Organism: Homo sapiens
Source: DisGeNET, all sources
Class: Pathologic Function

Score 0.1 to 0.3 (91):
ALAS2, BLM, C4A, SCARB2, ERCC8, CPOX, CSTB, CTLA4, CYBA, CYBB, DDB2, DHCR7, DNASE1, ERCC1, ERCC2, ERCC3, ERCC4, ERCC5, ERCC6, FCGR2A, FCGR2B, FDPS, FECH, KDSR, GABRA1,
GABRG2, GATA1, GJA1, GJB3, GTF2E2, HFE, SNHG14, KRT1, KRT10, LIG4, MVD, MVK, NBN, NCF2, NCF4, NDN, PCNA, PEPD, POLH, PPOX, RORB, SCN1A, SCN1B, SCN2A, SCN9A,
SNRPN, STXBP1, TYRP1, UROD, UROS, XPA, XPC, XRCC4, MKRN3, RNF113A, EPM2A, TP63, HERC2, RECQL4, ABCB6, MKRN3-AS1, PMVK, CLPX, TREX1, NPAP1, SAMHD1, PTPN22, MAGEL2, NSUN2, FERMT1,
PCDH19, UVSSA, SLC17A9, IFIH1, CYBC1, GJB4, MPLKIP, PRICKLE1, PWAR1, SNORD115-1, SLC6A19, NHLRC1, GTF2H5, NCF1, PWRN1, SNORD116-1

Disease: Photosensitivity of skin
UMLS: C0349506
